Organism: Danio rerio
Source: ZFIN single-gene phenotypes, by affected structure or process
Aspect: zebrafish anatomy

Genes whose perturbation gives this phenotype (8):
- apc (APC regulator of WNT signaling pathway): (ecto-epithelial cell elongated) apc<zf134/zf134> ZDB-PUB-141219-13; (epithelial cell morphogenesis decreased process quality) apc<zf134/zf134> ZDB-PUB-141219-13; (canonical Wnt signaling pathway increased process quality) apc<zf134/zf134> ZDB-PUB-141219-13; 1 more
- atp1b1a (ATPase Na+/K+ transporting subunit beta 1a): (cell population proliferation increased occurrence) atp1b1a<m14/m14>; gz7Tg ZDB-PUB-160531-1; (keratinocyte aggregated) atp1b1a<m14/m14> ZDB-PUB-160531-1; (keratinocyte mislocalised) atp1b1a<m14/m14> ZDB-PUB-160531-1; 2 more
- f2rl1.2 (F2R like trypsin receptor 1, tandem duplicate 2): (cell motility increased occurrence) f2rl1.2<sfc18b/sfc18b>; cy34Tg ZDB-PUB-180106-2
- fermt1 (FERM domain containing kindlin 1): (malformed) fermt1<hu8654/hu8654> ZDB-PUB-130412-17
- itga3b (integrin subunit alpha 3b): (malformed) itga3b<fr21/fr21> ZDB-PUB-130412-17; (epithelial cell morphogenesis decreased process quality) TU + MO1-itga3b ZDB-PUB-141219-13; (ecto-epithelial cell oblong) TU + MO1-itga3b ZDB-PUB-141219-13
- lama5 (laminin subunit alpha 5): (epithelial cell morphogenesis decreased process quality) TU + MO3-lama5 ZDB-PUB-141219-13; (ecto-epithelial cell oblong) TU + MO3-lama5 ZDB-PUB-141219-13
- myo5b (myosin VB): (cell population proliferation increased occurrence) WT + MO1-myo5b ZDB-PUB-140919-1
- spint1a (serine peptidase inhibitor, Kunitz type 1 a): (cell-cell adhesion decreased process quality) la213Tg; mu271Tg + MO1-spint1a ZDB-PUB-180106-2; (cell protruding out of epidermis) spint1a<fr26/fr26> ZDB-PUB-191212-23; (cell protruding out of epidermis) spint1a<hi2217Tg/hi2217Tg>; fr46Tg; gz7Tg ZDB-PUB-191212-23; 8 more

Phenotype: epidermal basal stratum
Lower layer of the epidermis. Composed of a single layer of cells.  The major function of the basal stratum is to keep the epidermis attached to the underlying dermis by means of (hemidesmosomes attached to the basement membrane.
Identifier: ZFA:0001180
Synonyms: basal epidermal layer
Parent terms: is a anatomical entity; is a portion of tissue; part of epidermis
